Organism: Homo sapiens
Source: TransmiR v3, ChIP-seq

Level 1: binding at a predicted promoter (246):
hsa-mir-6790, hsa-mir-1207, hsa-mir-9-3, hsa-mir-6724-2, hsa-mir-3180-2, hsa-mir-4733, hsa-mir-195, hsa-mir-4466, hsa-mir-6129, hsa-mir-7112, hsa-mir-6880, hsa-mir-1302-10, hsa-mir-7-1, hsa-mir-4508, hsa-mir-4674, hsa-mir-5684, hsa-mir-4487, hsa-mir-3915, hsa-mir-483, hsa-mir-12135, hsa-mir-124-1, hsa-mir-1225, hsa-mir-6716, hsa-mir-606, hsa-mir-320b-1,
hsa-mir-5188, hsa-mir-15b, hsa-mir-663a, hsa-mir-604, hsa-mir-3126, hsa-mir-3912, hsa-mir-938, hsa-mir-200a, hsa-mir-1244-1, hsa-mir-12121, hsa-mir-383, hsa-mir-1234, hsa-mir-643, hsa-mir-4492, hsa-mir-12129, hsa-mir-7109, hsa-mir-4731, hsa-mir-4304, hsa-mir-4710, hsa-mir-4692, hsa-mir-3180-5, hsa-mir-4754, hsa-mir-4671, hsa-mir-3180-1, hsa-mir-1205,
hsa-mir-3678, hsa-mir-98, hsa-mir-3195, hsa-mir-659, hsa-mir-10401, hsa-mir-5707, hsa-mir-4660, hsa-mir-6501, hsa-mir-1305, hsa-mir-3648-2, hsa-mir-4746, hsa-mir-651, hsa-mir-6805, hsa-mir-10399, hsa-mir-6505, hsa-mir-6780b, hsa-mir-6770-2, hsa-mir-3913-2, hsa-mir-1271, hsa-mir-6757, hsa-mir-4743, hsa-mir-4796, hsa-mir-342, hsa-mir-10393, hsa-mir-3648-1,
hsa-mir-10398, hsa-mir-1538, hsa-mir-8063, hsa-mir-1282, hsa-mir-3622a, hsa-mir-4677, hsa-mir-639, hsa-mir-5047, hsa-mir-7703, hsa-mir-1206, hsa-mir-6077, hsa-mir-3153, hsa-mir-6787, hsa-mir-1243, hsa-mir-3619, hsa-mir-16-2, hsa-mir-1469, hsa-mir-3143, hsa-mir-4794, hsa-mir-6759, hsa-mir-10a, hsa-mir-8057, hsa-mir-12122, hsa-mir-3661, hsa-mir-10400,
hsa-mir-6859-2, hsa-mir-3180-3, hsa-mir-3665, hsa-mir-4442, hsa-mir-9983, hsa-mir-1302-3, hsa-mir-196a-1, hsa-mir-3650, hsa-mir-1285-2, hsa-mir-8069-1, hsa-mir-338, hsa-mir-375, hsa-mir-9-2, hsa-mir-10396b, hsa-mir-378i, hsa-mir-1179, hsa-mir-3943, hsa-mir-3178, hsa-mir-190a, hsa-mir-6724-3, hsa-mir-9-1, hsa-mir-8082, hsa-mir-10392, hsa-mir-4514, hsa-mir-3180-4,
hsa-mir-3908, hsa-mir-6511a-2, hsa-mir-4781, hsa-mir-6724-4, hsa-mir-200b, hsa-mir-933, hsa-mir-5703, hsa-mir-548f-3, hsa-mir-4767, hsa-mir-4678, hsa-mir-12136, hsa-mir-10523, hsa-mir-12127, hsa-mir-548ak, hsa-mir-3921, hsa-mir-26b, hsa-mir-7-2, hsa-mir-4683, hsa-mir-6089-1, hsa-mir-12119, hsa-mir-7156, hsa-mir-4734, hsa-mir-4530, hsa-mir-124-3, hsa-mir-9851,
hsa-mir-7845, hsa-mir-4488, hsa-mir-335, hsa-mir-3913-1, hsa-mir-1976, hsa-mir-8065, hsa-mir-769, hsa-mir-6083, hsa-mir-1266, hsa-mir-4497, hsa-mir-4783, hsa-mir-6090, hsa-mir-3621, hsa-mir-12133, hsa-mir-7155, hsa-mir-657, hsa-mir-4793, hsa-mir-5696, hsa-mir-9903, hsa-mir-581, hsa-mir-4757, hsa-mir-497, hsa-mir-126, hsa-let-7f-2, hsa-mir-8069-2,
hsa-mir-330, hsa-mir-146b, hsa-mir-5004, hsa-mir-4740, hsa-mir-5584, hsa-mir-9718, hsa-mir-12128, hsa-mir-5002, hsa-mir-6798, hsa-mir-6529, hsa-mir-7846, hsa-mir-6724-1, hsa-mir-10397, hsa-mir-718, hsa-mir-3117, hsa-mir-568, hsa-mir-1302-2, hsa-mir-3064, hsa-mir-4505, hsa-mir-197, hsa-mir-616, hsa-mir-6877, hsa-mir-7705, hsa-mir-3134, hsa-mir-10395,
hsa-mir-1302-9, hsa-mir-5189, hsa-mir-504, hsa-mir-6516, hsa-mir-26a-1, hsa-mir-219a-1, hsa-mir-10525, hsa-mir-4520-2, hsa-mir-8078, hsa-mir-6886, hsa-mir-1184-1, hsa-mir-6131, hsa-mir-1288, hsa-mir-12114, hsa-mir-12130, hsa-mir-5693, hsa-mir-3714, hsa-mir-563, hsa-mir-6791, hsa-mir-3649, hsa-mir-10394, hsa-mir-6872, hsa-mir-9898, hsa-mir-429, hsa-mir-6730,
hsa-mir-3188, hsa-mir-4737, hsa-mir-4464, hsa-mir-6839, hsa-mir-4325, hsa-mir-548v, hsa-mir-4522, hsa-mir-4486, hsa-mir-10396a, hsa-mir-6885, hsa-mir-629, hsa-mir-4322, hsa-mir-613, hsa-mir-1470, hsa-mir-5692c-2, hsa-mir-7973-2, hsa-mir-4785, hsa-mir-3190, hsa-mir-12124, hsa-mir-548f-5, hsa-mir-1843

Level 2: binding at a promoter supported by high-throughput data (728):
hsa-let-7a-1, hsa-let-7a-3, hsa-let-7b, hsa-let-7d, hsa-let-7e, hsa-let-7f-1, hsa-let-7g, hsa-let-7i, hsa-mir-101-1, hsa-mir-101-2, hsa-mir-103a-1, hsa-mir-103a-2, hsa-mir-106b, hsa-mir-107, hsa-mir-1178, hsa-mir-1180, hsa-mir-1181, hsa-mir-1182, hsa-mir-1183, hsa-mir-1199, hsa-mir-1200, hsa-mir-1204, hsa-mir-1224, hsa-mir-1226, hsa-mir-1227,
hsa-mir-1228, hsa-mir-1229, hsa-mir-1231, hsa-mir-1233-1, hsa-mir-1233-2, hsa-mir-1236, hsa-mir-1237, hsa-mir-1238, hsa-mir-1248, hsa-mir-1249, hsa-mir-1250, hsa-mir-1253, hsa-mir-1254-1, hsa-mir-1255a, hsa-mir-1255b-2, hsa-mir-1256, hsa-mir-1258, hsa-mir-125a, hsa-mir-1267, hsa-mir-1268b, hsa-mir-1272, hsa-mir-1273c, hsa-mir-1273d, hsa-mir-1273f, hsa-mir-1273g,
hsa-mir-1273h, hsa-mir-1276, hsa-mir-1277, hsa-mir-1278, hsa-mir-128-1, hsa-mir-1281, hsa-mir-1284, hsa-mir-1285-1, hsa-mir-1286, hsa-mir-1289-1, hsa-mir-129-1, hsa-mir-1290, hsa-mir-1291, hsa-mir-1292, hsa-mir-1293, hsa-mir-1294, hsa-mir-1296, hsa-mir-1301, hsa-mir-1302-11, hsa-mir-1302-4, hsa-mir-1302-5, hsa-mir-1303, hsa-mir-1304, hsa-mir-1306, hsa-mir-130b,
hsa-mir-132, hsa-mir-1322, hsa-mir-1343, hsa-mir-135b, hsa-mir-139, hsa-mir-140, hsa-mir-147b, hsa-mir-148a, hsa-mir-149, hsa-mir-151a, hsa-mir-153-2, hsa-mir-1537, hsa-mir-1539, hsa-mir-15a, hsa-mir-16-1, hsa-mir-17, hsa-mir-181c, hsa-mir-181d, hsa-mir-182, hsa-mir-1825, hsa-mir-183, hsa-mir-185, hsa-mir-188, hsa-mir-18a, hsa-mir-1908,
hsa-mir-1909, hsa-mir-191, hsa-mir-1910, hsa-mir-1913, hsa-mir-1914, hsa-mir-1915, hsa-mir-193a, hsa-mir-193b, hsa-mir-19a, hsa-mir-19b-1, hsa-mir-20a, hsa-mir-210, hsa-mir-2110, hsa-mir-212, hsa-mir-218-1, hsa-mir-22, hsa-mir-224, hsa-mir-2276, hsa-mir-2277, hsa-mir-2278, hsa-mir-2355, hsa-mir-23a, hsa-mir-23b, hsa-mir-24-1, hsa-mir-24-2,
hsa-mir-2467, hsa-mir-25, hsa-mir-26a-2, hsa-mir-27a, hsa-mir-27b, hsa-mir-2861, hsa-mir-2909, hsa-mir-29b-2, hsa-mir-29c, hsa-mir-301b, hsa-mir-30b, hsa-mir-30c-1, hsa-mir-30d, hsa-mir-30e, hsa-mir-3115, hsa-mir-3120, hsa-mir-3121, hsa-mir-3125, hsa-mir-3127, hsa-mir-3128, hsa-mir-3132, hsa-mir-3133, hsa-mir-3135a, hsa-mir-3137, hsa-mir-3138,
hsa-mir-3139, hsa-mir-3140, hsa-mir-3146, hsa-mir-3150a, hsa-mir-3155a, hsa-mir-3160-1, hsa-mir-3161, hsa-mir-3162, hsa-mir-3163, hsa-mir-3164, hsa-mir-3165, hsa-mir-3170, hsa-mir-3171, hsa-mir-3173, hsa-mir-3174, hsa-mir-3176, hsa-mir-3177, hsa-mir-3179-1, hsa-mir-3179-4, hsa-mir-3181, hsa-mir-3183, hsa-mir-3191, hsa-mir-3192, hsa-mir-3193, hsa-mir-3194,
hsa-mir-3197, hsa-mir-3198-1, hsa-mir-3199-2, hsa-mir-32, hsa-mir-3200, hsa-mir-3202-1, hsa-mir-320a, hsa-mir-320b-2, hsa-mir-320e, hsa-mir-324, hsa-mir-326, hsa-mir-339, hsa-mir-33a, hsa-mir-33b, hsa-mir-340, hsa-mir-345, hsa-mir-34b, hsa-mir-34c, hsa-mir-3605, hsa-mir-3609, hsa-mir-3610, hsa-mir-3611, hsa-mir-3613, hsa-mir-3614, hsa-mir-3615,
hsa-mir-3616, hsa-mir-3618, hsa-mir-362, hsa-mir-3620, hsa-mir-3652, hsa-mir-3653, hsa-mir-3654, hsa-mir-3655, hsa-mir-3656, hsa-mir-3657, hsa-mir-3658, hsa-mir-3659, hsa-mir-365a, hsa-mir-365b, hsa-mir-3671, hsa-mir-3675, hsa-mir-3677, hsa-mir-3679, hsa-mir-3680-1, hsa-mir-3680-2, hsa-mir-3684, hsa-mir-3688-2, hsa-mir-3691, hsa-mir-3692, hsa-mir-378a,
hsa-mir-378d-2, hsa-mir-378e, hsa-mir-3916, hsa-mir-3917, hsa-mir-3922, hsa-mir-3926-1, hsa-mir-3935, hsa-mir-3936, hsa-mir-3939, hsa-mir-3940, hsa-mir-3941, hsa-mir-3942, hsa-mir-3944, hsa-mir-3960, hsa-mir-3973, hsa-mir-3975, hsa-mir-3978, hsa-mir-424, hsa-mir-425, hsa-mir-4254, hsa-mir-4257, hsa-mir-4263, hsa-mir-4281, hsa-mir-4285, hsa-mir-4292,
hsa-mir-4296, hsa-mir-4301, hsa-mir-4306, hsa-mir-4308, hsa-mir-4312, hsa-mir-4315-1, hsa-mir-4315-2, hsa-mir-4320, hsa-mir-4323, hsa-mir-4326, hsa-mir-4422, hsa-mir-4424, hsa-mir-4427, hsa-mir-4434, hsa-mir-4440, hsa-mir-4441, hsa-mir-4444-1, hsa-mir-4448, hsa-mir-4449, hsa-mir-4452, hsa-mir-4453, hsa-mir-4458, hsa-mir-4467, hsa-mir-4469, hsa-mir-4470,
hsa-mir-4479, hsa-mir-4480, hsa-mir-4485, hsa-mir-4489, hsa-mir-4498, hsa-mir-4499, hsa-mir-449a, hsa-mir-449b, hsa-mir-449c, hsa-mir-4503, hsa-mir-4504, hsa-mir-450a-1, hsa-mir-450a-2, hsa-mir-450b, hsa-mir-4511, hsa-mir-4512, hsa-mir-4515, hsa-mir-4517, hsa-mir-4519, hsa-mir-452, hsa-mir-4523, hsa-mir-4525, hsa-mir-4526, hsa-mir-4534, hsa-mir-4632,
hsa-mir-4633, hsa-mir-4635, hsa-mir-4636, hsa-mir-4637, hsa-mir-4639, hsa-mir-4640, hsa-mir-4641, hsa-mir-4642, hsa-mir-4644, hsa-mir-4646, hsa-mir-4647, hsa-mir-4648, hsa-mir-4651, hsa-mir-4653, hsa-mir-4654, hsa-mir-4655, hsa-mir-4657, hsa-mir-4658, hsa-mir-4659a, hsa-mir-4663, hsa-mir-4664, hsa-mir-4665, hsa-mir-4666a, hsa-mir-4667, hsa-mir-4668,
hsa-mir-4669, hsa-mir-4672, hsa-mir-4673, hsa-mir-4676, hsa-mir-4680, hsa-mir-4681, hsa-mir-4684, hsa-mir-4685, hsa-mir-4687, hsa-mir-4688, hsa-mir-4690, hsa-mir-4691, hsa-mir-4695, hsa-mir-4698, hsa-mir-4700, hsa-mir-4701, hsa-mir-4707, hsa-mir-4709, hsa-mir-4714, hsa-mir-4720, hsa-mir-4721, hsa-mir-4722, hsa-mir-4723, hsa-mir-4724, hsa-mir-4725,
hsa-mir-4726, hsa-mir-4729, hsa-mir-4730, hsa-mir-4738, hsa-mir-4741, hsa-mir-4742, hsa-mir-4744, hsa-mir-4745, hsa-mir-4747, hsa-mir-4748, hsa-mir-4749, hsa-mir-4751, hsa-mir-4753, hsa-mir-4755, hsa-mir-4758, hsa-mir-4761, hsa-mir-4762, hsa-mir-4763, hsa-mir-4769, hsa-mir-4771-2, hsa-mir-4774, hsa-mir-4775, hsa-mir-4777, hsa-mir-4779, hsa-mir-4782,
hsa-mir-4784, hsa-mir-4786, hsa-mir-4787, hsa-mir-4795, hsa-mir-4797, hsa-mir-4799, hsa-mir-4800, hsa-mir-4803, hsa-mir-4804, hsa-mir-484, hsa-mir-486-1, hsa-mir-491, hsa-mir-4999, hsa-mir-499a, hsa-mir-5000, hsa-mir-5001, hsa-mir-5003, hsa-mir-5006, hsa-mir-5008, hsa-mir-5009, hsa-mir-500a, hsa-mir-500b, hsa-mir-501, hsa-mir-5010, hsa-mir-502,
hsa-mir-503, hsa-mir-505, hsa-mir-5088, hsa-mir-5089, hsa-mir-5090, hsa-mir-5091, hsa-mir-5094, hsa-mir-5095, hsa-mir-5096, hsa-mir-5190, hsa-mir-5191, hsa-mir-5192, hsa-mir-5194, hsa-mir-532, hsa-mir-542, hsa-mir-548a-3, hsa-mir-548aa-2, hsa-mir-548ac, hsa-mir-548al, hsa-mir-548am, hsa-mir-548aq, hsa-mir-548ar, hsa-mir-548as, hsa-mir-548at, hsa-mir-548au,
hsa-mir-548aw, hsa-mir-548ax, hsa-mir-548b, hsa-mir-548bb, hsa-mir-548c, hsa-mir-548d-1, hsa-mir-548e, hsa-mir-548h-3, hsa-mir-548j, hsa-mir-548k, hsa-mir-548n, hsa-mir-548o-2, hsa-mir-548s, hsa-mir-548t, hsa-mir-550a-1, hsa-mir-550a-2, hsa-mir-550a-3, hsa-mir-551a, hsa-mir-553, hsa-mir-554, hsa-mir-555, hsa-mir-556, hsa-mir-558, hsa-mir-5581, hsa-mir-5582,
hsa-mir-5585, hsa-mir-5586, hsa-mir-5587, hsa-mir-5588, hsa-mir-559, hsa-mir-561, hsa-mir-562, hsa-mir-566, hsa-mir-567, hsa-mir-5682, hsa-mir-5687, hsa-mir-5688, hsa-mir-569, hsa-mir-5690, hsa-mir-5691, hsa-mir-5695, hsa-mir-5697, hsa-mir-5706, hsa-mir-574, hsa-mir-575, hsa-mir-576, hsa-mir-577, hsa-mir-578, hsa-mir-5787, hsa-mir-579,
hsa-mir-580, hsa-mir-583, hsa-mir-586, hsa-mir-589, hsa-mir-590, hsa-mir-591, hsa-mir-592, hsa-mir-593, hsa-mir-595, hsa-mir-597, hsa-mir-600, hsa-mir-601, hsa-mir-607, hsa-mir-6070, hsa-mir-6075, hsa-mir-6079, hsa-mir-608, hsa-mir-6081, hsa-mir-6084, hsa-mir-6086, hsa-mir-609, hsa-mir-611, hsa-mir-612, hsa-mir-6124, hsa-mir-6125,
hsa-mir-6132, hsa-mir-614, hsa-mir-6165, hsa-mir-619, hsa-mir-620, hsa-mir-621, hsa-mir-623, hsa-mir-624, hsa-mir-625, hsa-mir-626, hsa-mir-628, hsa-mir-630, hsa-mir-632, hsa-mir-634, hsa-mir-635, hsa-mir-636, hsa-mir-637, hsa-mir-638, hsa-mir-640, hsa-mir-641, hsa-mir-644a, hsa-mir-647, hsa-mir-648, hsa-mir-6504, hsa-mir-6506,
hsa-mir-6508, hsa-mir-6509, hsa-mir-6511a-1, hsa-mir-6511b-1, hsa-mir-6511b-2, hsa-mir-6512, hsa-mir-6513, hsa-mir-6514, hsa-mir-6515, hsa-mir-652, hsa-mir-658, hsa-mir-660, hsa-mir-661, hsa-mir-664a, hsa-mir-664b, hsa-mir-671, hsa-mir-6717, hsa-mir-6719, hsa-mir-6726, hsa-mir-6727, hsa-mir-6728, hsa-mir-6729, hsa-mir-6732, hsa-mir-6733, hsa-mir-6734,
hsa-mir-6735, hsa-mir-6736, hsa-mir-6737, hsa-mir-6738, hsa-mir-6739, hsa-mir-6740, hsa-mir-6741, hsa-mir-6742, hsa-mir-6743, hsa-mir-6745, hsa-mir-6746, hsa-mir-6748, hsa-mir-6749, hsa-mir-6750, hsa-mir-6751, hsa-mir-6753, hsa-mir-6754, hsa-mir-6755, hsa-mir-6756, hsa-mir-676, hsa-mir-6761, hsa-mir-6762, hsa-mir-6763, hsa-mir-6764, hsa-mir-6765,
hsa-mir-6766, hsa-mir-6767, hsa-mir-6768, hsa-mir-6769a, hsa-mir-6770-1, hsa-mir-6770-3, hsa-mir-6771, hsa-mir-6772, hsa-mir-6775, hsa-mir-6776, hsa-mir-6777, hsa-mir-6778, hsa-mir-6779, hsa-mir-6780a, hsa-mir-6781, hsa-mir-6782, hsa-mir-6783, hsa-mir-6784, hsa-mir-6786, hsa-mir-6789, hsa-mir-6792, hsa-mir-6793, hsa-mir-6794, hsa-mir-6796, hsa-mir-6797,
hsa-mir-6799, hsa-mir-6800, hsa-mir-6801, hsa-mir-6802, hsa-mir-6803, hsa-mir-6804, hsa-mir-6806, hsa-mir-6807, hsa-mir-6808, hsa-mir-6810, hsa-mir-6812, hsa-mir-6813, hsa-mir-6815, hsa-mir-6816, hsa-mir-6818, hsa-mir-6819, hsa-mir-6820, hsa-mir-6821, hsa-mir-6822, hsa-mir-6823, hsa-mir-6824, hsa-mir-6825, hsa-mir-6826, hsa-mir-6827, hsa-mir-6829,
hsa-mir-6830, hsa-mir-6831, hsa-mir-6832, hsa-mir-6835, hsa-mir-6836, hsa-mir-6837, hsa-mir-6838, hsa-mir-6840, hsa-mir-6842, hsa-mir-6843, hsa-mir-6844, hsa-mir-6845, hsa-mir-6846, hsa-mir-6847, hsa-mir-6848, hsa-mir-6849, hsa-mir-6850, hsa-mir-6852, hsa-mir-6853, hsa-mir-6854, hsa-mir-6855, hsa-mir-6856, hsa-mir-6857, hsa-mir-6858, hsa-mir-6859-1,
hsa-mir-6859-3, hsa-mir-6861, hsa-mir-6862-1, hsa-mir-6862-2, hsa-mir-6864, hsa-mir-6865, hsa-mir-6866, hsa-mir-6867, hsa-mir-6869, hsa-mir-6870, hsa-mir-6871, hsa-mir-6874, hsa-mir-6875, hsa-mir-6876, hsa-mir-6879, hsa-mir-6881, hsa-mir-6882, hsa-mir-6883, hsa-mir-6888, hsa-mir-6889, hsa-mir-6890, hsa-mir-6891, hsa-mir-6892, hsa-mir-6893, hsa-mir-6894,
hsa-mir-6895, hsa-mir-7106, hsa-mir-7107, hsa-mir-7108, hsa-mir-7110, hsa-mir-7111, hsa-mir-7113, hsa-mir-7114, hsa-mir-7150, hsa-mir-7152, hsa-mir-7161, hsa-mir-744, hsa-mir-760, hsa-mir-761, hsa-mir-762, hsa-mir-7641-2, hsa-mir-765, hsa-mir-766, hsa-mir-7704, hsa-mir-7706, hsa-mir-7851, hsa-mir-7854, hsa-mir-7855, hsa-mir-7856, hsa-mir-7974,
hsa-mir-7976, hsa-mir-8055, hsa-mir-8064, hsa-mir-8066, hsa-mir-8072, hsa-mir-8075, hsa-mir-8077, hsa-mir-8085, hsa-mir-8086, hsa-mir-877, hsa-mir-921, hsa-mir-922, hsa-mir-92a-1, hsa-mir-92b, hsa-mir-93, hsa-mir-937, hsa-mir-939, hsa-mir-940, hsa-mir-941-1, hsa-mir-941-2, hsa-mir-941-3, hsa-mir-941-4, hsa-mir-941-5, hsa-mir-942, hsa-mir-943,
hsa-mir-95, hsa-mir-96, hsa-mir-99b

Transcription factor: BCORL1 (BCL6 corepressor like 1)
